Disease: Transient hypothyroxinaemia of prematurity
Species: Homo sapiens
Database: DisGeNET, all sources
UMLS: C3827793
Class: Disease or Syndrome

Score 0.3 or more (2):
- DUOX2 (dual oxidase 2)
- DUOXA2 (dual oxidase maturation factor 2)

Score below 0.1, mostly text-mined (4):
- GCK (glucokinase)
- SLC2A4 (solute carrier family 2 member 4)
- TPO (thyroid peroxidase)
- TSHR (thyroid stimulating hormone receptor)
